negative regulation of protein localization to endosome
Rattus norvegicus, Gene Ontology annotations

Any process that stops, prevents or reduces the frequency, rate or extent of protein localization to endosome.

Identifier: GO:1905667
Synonyms: down regulation of protein localisation in endosome; down regulation of protein localization in endosome; down regulation of protein localization to endosome; down-regulation of protein localisation in endosome; down-regulation of protein localization in endosome; down-regulation of protein localization to endosome
Parent terms: is a negative regulation of protein localization; is a regulation of protein localization to endosome
Regulates: negatively regulates protein localization to endosome
Aspect: biological process
Evidence codes: IEA electronic annotation; ISO sequence orthology

Genes annotated directly (1):
- Ankrd13a (ankyrin repeat domain 13a): involved in, IEA; ISO
